GPATCH3
Homo sapiens, miEAA, miRTarBase mature

microRNAs (30):
hsa-miR-1184, hsa-miR-1205, hsa-miR-1286, hsa-miR-1305, hsa-miR-148a-5p, hsa-miR-148b-5p, hsa-miR-149-3p, hsa-miR-17-3p, hsa-miR-208a-5p, hsa-miR-208b-5p, hsa-miR-3158-5p, hsa-miR-3191-3p, hsa-miR-339-5p, hsa-miR-3973, hsa-miR-4695-5p, hsa-miR-4722-5p, hsa-miR-4728-5p, hsa-miR-520g-3p, hsa-miR-520h, hsa-miR-544a, hsa-miR-607, hsa-miR-6785-5p, hsa-miR-6805-5p, hsa-miR-6825-5p, hsa-miR-6846-5p,
hsa-miR-6848-5p, hsa-miR-6874-3p, hsa-miR-6883-5p, hsa-miR-873-5p, hsa-miR-92b-5p
